# organic acid transmembrane transporter activity (GO:0005342)

Organism: Mus musculus
Source: miEAA, GO Annotations indirect mature

microRNAs (1):
- mmu-miR-297a-5p
